GO term: histone H3R2 methyltransferase activity
Species: Macaca mulatta
Database: Gene Ontology annotations
Description: Catalysis of the reaction: S-adenosyl-L-methionine + (histone H3)-arginine (position 2) = S-adenosyl-L-homocysteine + (histone H3)-N-methyl-arginine (position 2). This reaction is the addition of a methyl group to the arginine residue at position 2 of histone H3.
Identifier: GO:0070611
Synonyms: histone H3R2 arginine methyltransferase activity; histone methylase activity (H3-R2 specific); histone methyltransferase activity (H3-R2 specific); histone-arginine N-methyltransferase activity (H3-R2 specific); histone-H3R2 methyltransferase activity
Parent terms: is a protein-arginine N-methyltransferase activity; is a histone H3 methyltransferase activity
Aspect: molecular function
Evidence codes: IBA biological aspect of ancestor; IEA electronic annotation

Genes annotated directly (2):
- CARM1 (coactivator associated arginine methyltransferase 1): enables, IBA; IEA
- PRMT6 (protein arginine methyltransferase 6): enables, IEA
